# ZNF133 (zinc finger protein 133)

Organism: Homo sapiens
Source: ChEA3 tissue library, cervix
Content: genes co-expressed with the factor in samples of this tissue

Co-expressed genes (300):
GANC, AC129778.2, RBFOX1, KCTD16, RPL23AP32, ZNRF2P2, GRAMD2B, DCP1A, CDH12, RP11-701H24.9, RP11-1415C14.4, TMPRSS11BNL, ZNF154, NCAM1, RP3-370M22.8, LCE3A, PRSS3P2, TRDC, RCAN3, RP13-644M16.4, OR2A9P, HOMER2, IGKV1-35, POM121L9P, CTXND1,
RP11-74M13.6, VN1R40P, VN1R34P, SRP54-AS1, VSTM4, SLC18A2, ADHFE1, PEX5L, EIF4ENIF1, GSTM5, TRBV11-3, ANO5, OR1R1, ZNF404, OR10G2, RP11-179A10.3, FAM166AP4, TRAJ54, OR2AT1P, OR7E126P, FAM187A, TPTEP1, FAM25A, RP11-368M16.7, FAM25BP,
KHDRBS2, AC007237.2, USP17L1, CDH6, SEMA6A, NDRG2, CCDC180, AKTIP, NKD1, UBE2Q2P1, ARSLP1, NFATC3, RP11-143N13.4, ADCYAP1R1, MED28P8, RP11-502F1.2, SEPTIN7P6, OR51C1, DEFA5, ZNF550, RP11-1267H10.4, VENTXP7, OR7E140P, FAM25G, CIDEC,
AC087499.9, RP11-132M7.2, PCED1B, CELF6, AC171558.1, OR5H6, GRM5, KCNN3, ZNF337, PPP2R2D, ANKRD18CP, AC007327.6, RPS4Y1, RP11-294C11.1, IL9R, THSD1, DASS-23B5.1, ADIRF, LILRP2, RP11-212D3.2, OR5AH1P, AL135791.1, EDN3, CH17-212P11.5, STXBP4,
RP11-351O2.2, CCND2P1, TRGV3, AC171558.2, TFF3, RP11-294C11.3, COL19A1, OR8B10P, CLCP1, CYP4A27P, TRPV2, SPINK7, RP11-583F24.7, KIZ, CDH9, CLCA1, NBPF26, OR4N3P, CTD-2302A16.2, GFOD3P, RP11-294C11.11, MYADM, RPS21P4, NXF2, TEX21P,
TEN1, STARD5, KIAA0040, DGAT2, AC108938.5, TRAJ37, CAPN3, SPTLC1P1, FMO2, FAM91A3P, SAA1, RP11-241I20.5, ANKRD20A17P, RP11-294C11.9, FXYD2, CAVIN2, VN1R37P, CSNK2A3, AC092835.2, RP11-1223D19.2, OR2A20P, FTCDNL1, RPL23AP34, IFT38, BRWD1P2,
LCE3D, KCNJ10, RP11-322E11.6, RP11-1277A3.2, RP11-204M4.2, GLYATL1P1, FGF11, HMGN2P9, UGT2B7, R3HDM2P1, ITLN2, RAB6C-AS1, PFN1P10, RP1-152L7.5, FLG, AC098826.5, RP11-353N4.5, KRT2, TUBBP5, HNRNPA1P62, SAA2, RP11-74M13.5, BMS1P3, CYP4F25P, HSFY2,
RP11-96C23.11, FAM90A1, AP002884.2, RFPL1, RP11-218C23.1, CTD-2666L21.1, RP11-1036E20.7, RP11-453E17.3, GJA5, TRBV11-1, CCDC196, ENO4, TMEM191A, AC244489.1, TBC1D26, RPL23AP51, LEF1, TSSK1B, CA3, WEE2, SCGB2A2, AC093724.2, TP53TG3D, RP11-343C2.7, RP11-15B24.3,
PIK3R6, RP11-50E11.2, AP000347.4, CCL27, RP11-322N21.2, RP11-166N6.3, DEFA6, RAB28P5, OR7E101P, ENPP7P4, ADH1A, BMS1P21, OR5BK1P, RNASE4, KCNJ13, RAET1L, RP11-211N8.3, FXYD6, CCDC179, UCHL3, AC009120.3, SYT14P1, RP4-809F18.1, AC096579.13, SAA2-SAA4,
GLYATL1P2, TRGV2, RTL1, RP11-404P21.9, RP11-508N22.9, UBE2Q2P11, MGAM2, ZNF729, CSPG4P5, OSTN, GLUD2, ADH1C, HMGN2P15, RP11-403I13.4, TMEM238L, OR2A4, NRG2, TDH, ADAD2, SLC5A1, ACOT6, GCSHP3, STAB2, MRPL35P3, BP-2171C21.2,
RNF186, ACSM5P1, PRSS2, PPP1R2P2, DEFB109A, CTD-2285G11.1, RP11-795F19.5, FXYD6-FXYD2, AC131097.4, OR52V1P, UGT2A3, RP11-885B4.2, RP11-433C9.3, RP11-119D9.4, RP11-522B15.6, REG3A, ZNF705A, OR5BT1P, DEFB109B, RP13-228J13.10, RP11-266K4.1, TRBV27, CYP2G1P, MIPEPP3, SMIM10L2A,
TRGV1, RP11-58C22.1, AC016582.2, SMIM10L2B, RP11-113C12.4, MYCN, DEFB109D, ACSM1, OR2A1, PDZK1P1, PGBD4P3, RSU1P3, RP11-262H14.11, ACR, GPAA1P1, ZNF727, CADM3, RP11-182J1.14, AC055876.1, RP11-613H2.1, CLDN34, MUC22, RP11-403I13.9, LINC02572, KRT1
